Disease: Stage IIA Colon Cancer AJCC v8
Species: Homo sapiens
Database: DisGeNET, all sources
UMLS: C4525122
Class: Neoplastic Process

Score below 0.1, mostly text-mined (10):
- SERPINA3 (serpin family A member 3)
- ACTG1 (actin gamma 1)
- ACTG2 (actin gamma 2, smooth muscle)
- CEACAM5 (CEA cell adhesion molecule 5)
- GUCY2C (guanylate cyclase 2C)
- FHL5 (four and a half LIM domains 5)
- ACOT7 (acyl-CoA thioesterase 7)
- ACTBL2 (actin beta like 2)
- POTEKP (POTE ankyrin domain family member K, pseudogene)
- POTEM (POTE ankyrin domain family member M)
